# neutrophil degranulation

Organism: Bos taurus
Source: Gene Ontology annotations
Aspect: biological process
Evidence codes: IEA electronic annotation; ISS sequence or structural similarity

The regulated exocytosis of secretory granules containing preformed mediators such as proteases, lipases, and inflammatory mediators by a neutrophil.

Genes annotated directly (3):
- STXBP2 (syntaxin binding protein 2): involved in, IEA
- STXBP3 (syntaxin binding protein 3): involved in, IEA
- VAMP7 (vesicle associated membrane protein 7): involved in, ISS PMID:14993220

Identifier: GO:0043312
Synonyms: neutrophil granule exocytosis
Parent terms: is a leukocyte degranulation; part of neutrophil activation involved in immune response; part of neutrophil mediated immunity
